nuclear body
Xenopus laevis, Gene Ontology annotations

Membraneless organelle present in the nucleoplasm and usually visible by confocal microscopy.

Identifier: GO:0016604
Parent terms: is a intracellular membraneless organelle; part of nucleoplasm
Child terms with annotated genes: PML body (51); interchromatin granule (1); sphere organelle (1); Gemini of Cajal bodies (7); nuclear ribonucleoprotein granule (170)
Aspect: cellular component
Evidence codes: IEA electronic annotation; ISS sequence or structural similarity

Genes annotated directly (2):
- arih1.L (ariadne RBR E3 ubiquitin protein ligase 1 L homeolog): located in, ISS
- dhx9.L (DEAH-box helicase 9 L homeolog): located in, ISS

Genes annotated directly: located in, IEA (10):
- ncor2.S (nuclear receptor corepressor 2 S homeolog)
- siral1.L (SIR2 antiphage like 1 L homeolog)
- siral1.S (SIR2 antiphage like 1 S homeolog)
- sumo1.L (small ubiquitin like modifier 1 L homeolog)
- sumo1.S (small ubiquitin like modifier 1 S homeolog)
- tp53bp1.L (tumor protein p53 binding protein 1 L homeolog)
- tp53inp1.L (tumor protein p53 inducible nuclear protein 1 L homeolog)
- tp53inp1.S (tumor protein p53 inducible nuclear protein 1 S homeolog)
- tp53inp2.L (tumor protein p53 inducible nuclear protein 2 L homeolog)
- tp53inp2.S (tumor protein p53 inducible nuclear protein 2 S homeolog)

Further genes annotated to more specific terms (217):
maml3.S, nxf1.L, rbm8a.L, gtf2h2.S, habp4.S, mtrex.S, msl1.S, rbm15b.S, pias2.L, srsf5a.S, n4bp1.S, magoh.L, ppp1cc.S, zc3h12a.L, gemin2.S, pin1.L, pqbp1.L, sumo3.L, wt1.S, chfr.L, pias1.L, klhl20.L, zc3h12b.S, sympk.S, ak6.S,
rpa2.S, ppp1cc.L, arl6ip4.L, ppargc1a.L, rnf4.S, casc3.S, dhx36.S, patl1.L, setd1a.L, chek2.L, alkbh5.L, srsf10.S, usp7.L, slu7.L, tgs1.L, crnkl1.S, ascc3.L, fyttd1.S, ylpm1.L, rnf111.L, arglu1.S, ppp1r8.L, rnf34.S, prpf6.L, dazap2.S,
wrap53.L, atoh8.S, znf830.S, abitram.S, ppp1ca.L, prpf40a.S, ddx46.L, zpr1.L, cbll1.L, cdk12.L, ccnl1.S, thoc7.S, fam76b.S, cwc22.S, prpf31.S, prpf18.L, sf3a1.L, rchy1.L, tenm2.L, wt1.L, smc5.S, dyrk1a.L, mapk7.L, rnps1.S, pias2.S,
toe1.S, frg1.L, dyrk1a.S, smu1.S, mtor.L, sgo1.L, gemin6.S, khnyn.S, inppl1a.L, rnf34.L, dhx36.L, srsf1.L, ccnl2.L, srp54.L, vrk1.S, rnps1.L, ctr9.L, mecom.S, maml2.S, zc3h12a.S, pias3.L, pnn.L, ogg1.L, hnrnpu.L, prpf40b.S,
rbm15b.L, npat.S, dkc1.L, glis2.L, ankrd2.L, zc3h12b.L, vrk1.L, smc6.L, thoc3.L, thoc5.S, toe1.L, dgkq.S, daxx.L, nxf1.S, cdk12.S, ccnl2.S, cpsf6.L, prpf4.L, coil.L, pten.S, spop.S, hnrnpu.S, casp8ap2.S, spop.L, dazap2.L,
gemin6.L, casc3.L, zc3h14.L, sfpq.S, nbn.L, smn1.S, srsf6.S, pqbp1.S, ppih.L, smndc1.S, cbll1.S, ark2c.S, ccnl1.L, srsf10.L, snrnp70.S, nudt21.L, sfpq.L, ppargc1a.S, zc3h14.S, rpa2.L, tgs1.S, srp54.S, cpsf6.S, maml2.L, rfwd3.L,
setd1b.S, psme4.L, chfr.S, setd1a.S, hmbox1.S, rnf111.S, casp8ap2.L, eif4e1b.S, sqstm1.L, snrnp70.L, hmbox1.L, ak6.L, cdc5l.S, khnyn.L, pin1.S, thoc5.L, scnm1.L, sf3b1.S, pten.L, wtap.L, tia1.L, atoh8.L, smn1.L, mtrex.L, pias1.S,
tdp2.S, csnk1a1.L, sarnp.L, alyref.L, srsf5a.L, ankrd2.S, srsf6.L, ctr9.S, meox2.L, nsmce2.L, sf3b1.L, smu1.L, zc3h12c.L, tdrd3.S, prpf40a.L, sart3.L, setd1b.L, nono.L, cdc5l.L, cdk13.L, ark2c.L, rfwd3.S, glis2.S, prpf31.L, rnf4.L,
rpa1.L, msl1.L, rbm8a.S, dyrk1a.2.L, ppp1r8.S, habp4.L, sarnp.S, n4bp1.L, maml1.L, pnn.S, atr.L, prpf6.S, prpf40b.L, usp7.S, sf3a1.S, rbm11.L, fto.L
